FGFR1b ligand binding and activation
Homo sapiens, Harmonizome dataset Reactome Pathways 2024

Link: https://reactome.org/PathwayBrowser/#/R-HSA-190370
Set type: pathway
Association: protein-pathway associations from curated pathways
Measurement: association by literature curation

Genes (8):
- FGF1 (fibroblast growth factor 1)
- FGF10 (fibroblast growth factor 10)
- FGF2 (fibroblast growth factor 2)
- FGF22 (fibroblast growth factor 22)
- FGF3 (fibroblast growth factor 3)
- FGFR1 (fibroblast growth factor receptor 1)
- GIPC1 (GIPC PDZ domain containing family member 1)
- TGFBR3 (transforming growth factor beta receptor 3)
